Phenotype: resistance to chemicals: decreased (plumbagin)
Species: Saccharomyces cerevisiae S288C
Database: Saccharomyces Genome Database phenotype annotations
Parent terms: is a resistance to chemicals: decreased

Genes whose perturbation gives this phenotype (1):
- YAP1 (DNA-binding transcription factor YAP1): null, classical genetics PMID:1525853
